synaptic membrane
Xenopus tropicalis, Gene Ontology annotations

A specialized area of membrane on either the presynaptic or the postsynaptic side of a synapse, the junction between a nerve fiber of one neuron and another neuron or muscle fiber or glial cell.

Identifier: GO:0097060
Parent terms: is a plasma membrane region; part of synapse
Child terms with annotated genes: dendritic spine membrane (9); presynaptic membrane (54); postsynaptic membrane (178); presynaptic active zone membrane (12); presynaptic endocytic zone membrane (3); extrinsic component of synaptic membrane (3); postsynaptic specialization membrane (65)
Aspect: cellular component
Evidence codes: IBA biological aspect of ancestor; IEA electronic annotation; ISS sequence or structural similarity

Genes annotated directly (1):
- flrt3 (fibronectin leucine rich transmembrane protein 3): located in, ISS

Genes annotated directly: located in, IEA (20):
- adgrl1 (adhesion G protein-coupled receptor L1)
- adgrl2 (adhesion G protein-coupled receptor L2)
- adgrl3 (adhesion G protein-coupled receptor L3)
- chrna10 (cholinergic receptor nicotinic alpha 10 subunit)
- chrna2 (cholinergic receptor, nicotinic alpha 2)
- chrna3l (cholinergic receptor, nicotinic alpha 3 like)
- chrna4 (cholinergic receptor, nicotinic alpha 4)
- chrna5 (cholinergic receptor nicotinic alpha 5 subunit)
- chrna9 (cholinergic receptor, nicotinic alpha 9)
- chrnb1 (cholinergic receptor, nicotinic beta 1)
- chrnb2 (cholinergic receptor nicotinic beta 2 subunit)
- chrnb3 (cholinergic receptor, nicotinic beta 3)
- chrnb4 (cholinergic receptor, nicotinic beta 4)
- kcnk1 (potassium channel, two pore domain subfamily K, member 1)
- kcnk6 (potassium channel, two pore domain subfamily K, member 6)
- kcnk7 (potassium channel, two pore domain subfamily K, member 7)
- lrrc4 (leucine rich repeat containing 4)
- lrrc4b (leucine rich repeat containing 4B)
- lrrc4c (leucine rich repeat containing 4C)
- sorcs3 (sortilin-related VPS10 domain containing receptor 3)

Genes annotated directly: is active in, IBA (6):
- adam10 (ADAM metallopeptidase domain 10)
- akap9 (A-kinase anchoring protein 9)
- palm (paralemmin)
- pde2a (phosphodiesterase 2A)
- pnoc (prepronociceptin)
- syde2 (synapse defective 1, Rho GTPase, homolog 2)

Further genes annotated to more specific terms (200):
abhd17a, abhd17b, abhd17c, adam22, adam23, adcy8, ank2, ank3, asic1, atad1, atp2b2, atp6ap2, cacna1c, cacng2, cacng3, cacng4, cacng5, cacng7, cacng8, cadm3, chrm1, chrm2, chrm3, chrm4, chrm5,
chrna1, chrna1.2, chrna6, chrna7, chrnd, chrne, chrng, clcn2, clstn1, clstn2, clstn3, cspg5, dag1, dagla, dbn1, dbnl, dedd2, dlg1, dlg2, dlg4, dmd.3, dnaja3, drd2, efnb1, efnb2,
efnb3, elfn1, elfn2, erbin, faim2, fmr1, gabbr1, gabbr2, gabra1, gabra2, gabra3, gabra5, gabra6, gabrb1, gabrb2, gabrb3, gabrd, gabrg2, gabrg3, gabrr1, gabrr3, gad2, glra1, glra2, glra3,
glrb, gper1, gphn, gpr158, gpr179, gria1, gria2, gria3, gria4, grid1, grid2, grik1, grik2, grik3, grik4, grik5, grik5l, grin1, grin2a, grin2b, grin2c, grin2d, grin3a, grin3b, grm1,
grm5, gsg1l, htr3a, htr3a.2, htr3ala, htr3b, igsf21, igsf9b, iqsec1, iqsec2, iqsec3, itgb3, kcnb1, kcnc1, kcnc2, kcnc4, kcnd1, kcnd2, kcnd3, kcnma1, kctd12, kctd16, kctd8, lhfpl4, lin7c,
lingo1, LOC100486148, LOC100487782, LOC100496398, LOC100497714, LOC100498645, LOC101731452, LOC101734770, LOC101735178, LOC116410227, LOC116410948, LOC116411747, lrfn2, lrfn3, lrrc1, lrrc7, lrrtm1, lrrtm3, lrrtm4, musk, nectin3, neto1, neto2, nhsl1, nlgn1,
nlgn2, nlgn4x, nrp2, nrxn1, nrxn2, nrxn3, ntm, otof, pcdh8, pcdh8.2, pcdh8l, pi4k2a, picalm, picalml, plppr4, prrt1, rab3gap2, rapsn, rims1, rims2, rims3, rph3a, scrib, shank1, shank2,
shank3, shisa6, shisa7, shisa8, shisa9, slc5a7, slc6a2, slitrk1, slitrk3, snap91, sorcs2, stx1b, stx2, syndig1, syt7, tamalin, tenm2, trpv1, unc13a, unc13b, unc13c, utrn, XB5843935, XB5962542, znf385b
